Compound: CHARTREUSIN
Species: Homo sapiens
Database: Probes & Drugs

Targets (4):
- RORC (RAR related orphan receptor C): biochemical pActivity 4.7
- KMT2A (lysine methyltransferase 2A): biochemical pActivity 4.55
- FBXO3 (F-box protein 3): biochemical pActivity 5.15
- MEN1 (menin 1): biochemical pActivity 4.55
